# PMC6961210-mmc4.xlsx-Bloodvessel DOWN-Ensembl Gene ID

Organism: Homo sapiens
Source: Enrichr library Rummagene signatures
Set type: gene sets mined from supplementary tables of open-access papers
Resource: https://rummagene.com/

Labelled down (665):
A2M ABCA6 ABCA9 ABCC9 ABI3BP ABLIM1 ABLIM3 ABRA ACADL ACOT11 ACOX2 ACP3 ACSS3 ACTA2 ACTG2 ADAM33 ADAMTS1 ADAMTS15 ADAMTS5 ADAMTSL3 ADARB1 ADCY4 ADCY5 ADGRA2 ADGRD1
ADGRL2 ADGRL4 ADHFE1 ADSS1 AEBP1 AFAP1L1 ALDH1B1 ALOX15B ANGPTL1 ANGPTL2 ANKH ANKRD29 ANKS6 ANTXR1 AOC3 APOD APOLD1 AQP1 ARHGAP20 ARHGAP24 ARHGAP29 ARHGAP42 ARHGAP6 ARHGEF10 ARHGEF15
ARHGEF17 ARHGEF25 ARHGEF37 ARMCX1 ARMCX4 ASB2 ATOH8 ATP10D ATP8B1 AUH B3GLCT BACE2 BCL2L2 BGN BMPR1B BNC2 BOC BTC C1QTNF1 C1QTNF3 C1QTNF7 C1R C1S C7 CAB39L
CACHD1 CACNA1C CACNA1H CALCRL CALD1 CALHM5 CAPN3 CASQ2 CAST CBX7 CCDC102A CCDC149 CCDC8 CCDC9B CCN4 CCN5 CD177 CD9 CDC14B CDC14C CDH11 CDH19 CDH2 CFAP126 CHRDL1
CHST5 CHST6 CHSY3 CILP CLIC4 CLIC5 CMYA5 CNN1 COL14A1 COL16A1 COL1A2 COL23A1 COL4A4 COL4A5 COL4A6 COL5A1 COL5A2 COL5A3 COL6A1 COL8A1 COL8A2 COLEC12 COLQ COPZ2 CPNE4
CPXM2 CRISPLD2 CRTAP CSGALNACT1 CSPG4 CSRP1 CSRP3 CTF1 CTSF CXCL12 CYBRD1 CYGB CYP2U1 CYP4X1 CYTH3 CYYR1 DACT1 DCHS1 DCN DDO DDR2 DENND2A DENND2B DES DIP2C
DIPK2B DISP1 DIXDC1 DLL4 DMD DMPK DNAJB4 DNAJB5 DPT DSTN ECEL1 ECM2 EDNRA EFEMP2 EFS EGFLAM EGLN3 ELN EMCN EMILIN1 EML1 ENO3 EOGT EPHA3 EPM2A
EPN2 EPS8 ERG EVA1C EVC EVC2 EXOC6B F8 FAM110D FAM114A1 FAM13C FAM177A1 FAT4 FBLIM1 FBLN1 FBLN2 FBLN5 FBXL22 FBXO32 FERMT2 FGD5 FGF10 FGF7 FGFR1 FHL1
FIBIN FILIP1 FITM2 FKBP9 FLNA FMO2 FMOD FOXP2 FOXS1 FPGT-TNNI3K FRAS1 FSTL1 FXYD1 FYCO1 FZD1 FZD4 GALNT15 GARRE1 GAS1 GASK1A GEM GGT5 GGTA1 GHR GLI3
GLT8D2 GPC6 GPD1L GPR34 GRIP2 GRK5 GSN GSTM1 GSTM5 GXYLT2 HECTD2 HEPH HEYL HFE HHATL HMCN2 HNMT HOXD3 HSPA12B HSPB3 HSPB6 HSPB8 HTRA3 IGF1 IGFBP7
IGSF3 IGSF9B IL17RD IL33 ILK INMT INPP5A IRAG1 ISLR ITGA1 ITGA10 ITGA7 ITGA8 ITGA9 ITGB1BP2 ITGBL1 ITIH5 JAM2 JAM3 JCAD JPH2 KANK1 KANK2 KBTBD12 KBTBD13
KCNA5 KCNE2 KCNE4 KCNJ12 KCNJ18 KCNJ8 KCNMB1 KCNT2 KCTD10 KDSR KIAA0408 KIAA1217 KIAA1614 KIAA1671 KIAA1755 KIF13A KIF1C KIRREL1 KLF15 KLF9 KLHDC1 KLK1 LAMA2 LAMA4 LAMB2
LAMC1 LARGE1 LDAF1 LDB2 LHFPL6 LIMCH1 LIMS2 LIPF LMCD1 LMOD1 LMOD2 LPP LRIG1 LRRN4CL LTBP1 LTBP4 LUM LURAP1 MAGI3 MAMDC2 MAN1C1 MAOB MAP3K20 MAP3K6 MATN2
MCAM MCC MEIS2 MEOX1 MFAP4 MGP MLYCD MMP23B MOXD1 MPDZ MPP3 MPPED2 MPZ MRAP2 MRGPRF MSRB3 MXRA7 MYH10 MYH11 MYL9 MYLK MYOCD NAV1 NDN NEB
NEBL NEK7 NEURL1B NEXN NFIB NGF NGFR NHS NID1 NKX3-1 NOTCH4 NPAS2 NPR2 NPR3 NRP1 NRP2 NTN4 NXPH3 NYNRIN OBSCN OGN OLFML2A OLFML3 OMD OPHN1
OR51E2 OSR1 P2RX6 PABPC5 PACSIN3 PALLD PALMD PAM PAMR1 PAPPA PARD3B PARM1 PARVA PATJ PBX1 PCDH18 PCDHB10 PCDHB11 PCDHB12 PCDHB13 PCDHB15 PCDHB7 PCDHB8 PCDHB9 PCDHGA1
PCDHGA2 PCDHGA5 PCDHGA7 PCDHGB1 PCDHGB2 PCDHGB7 PCDHGB8P PCOLCE2 PCP4 PCSK7 PDE1C PDE3A PDE4DIP PDE5A PDE7B PDGFD PDGFRA PDGFRB PDLIM3 PDLIM5 PDZD2 PDZRN3 PDZRN4 PEAK1 PEBP4
PER3 PGC PGM5 PGPEP1L PHKG1 PHLDB1 PHYHD1 PI15 PI16 PID1 PKD2 PKIG PLA2G5 PLA2R1 PLCB4 PLCXD3 PLEKHA4 PLEKHA5 PLN PLPP1 PLPP7 PLSCR4 PMEPA1 PODN POGLUT3
POPDC1 POPDC2 PPARGC1A PPFIBP1 PPP1R12B PPP1R14A PPP1R3C PPP1R3G PPP2R3A PRDM11 PRDM6 PRELP PRICKLE1 PRICKLE2 PRIMA1 PRKAA2 PRKAG2 PRKG1 PRKN PROS1 PRRX1 PRUNE2 PTGES3L PTGFR PTGFRN
PTGIS PTP4A3 PTPN21 PTPRM RAB12 RAB23 RAB9B RAI2 RAMP2 RAMP3 RANBP3L RAPGEF3 RARB RASL12 RASSF9 RBM20 RBM24 RBMS2 RBMS3 RBPMS RCAN2 RECK REM1 RERG RGS5
RHOJ RHOQ RILPL1 RNF150 RNLS ROR2 RPS6KA6 RRAD RTL3 S1PR3 SAMD4A SAP30L SASH1 SBSPON SCARA5 SCN5A SCN7A SCUBE2 SELENOM SELENOW SEMA3C SEMA5A SEMA6D SETBP1 SETD7
SFRP4 SGCA SGCB SGCD SGCG SH3BGR SH3D19 SH3PXD2A SH3PXD2B SHROOM4 SLC14A1 SLC22A3 SLC24A3 SLC25A12 SLC25A30 SLC27A1 SLC2A4 SLC41A1 SLC45A3 SLC4A3 SLIT3 SLMAP SMIM10L1 SMO SMOC2
SMTN SMTNL2 SNTA1 SNX33 SOD3 SORBS1 SORBS2 SOST SOX13 SPARCL1 SPEG SPRY1 SRPX2 SSC5D SSPN ST6GAL2 STARD13 STON1 STON1-GTF2A1L STYXL2 SULF1 SUOX SUSD5 SVEP1 SVIL
SYNC SYNM SYNPO SYNPO2 SYTL4 TACC2 TACR2 TAGLN TANC1 TBX20 TBXA2R TCEAL3 TCEAL5 TEAD1 TEAD3 TEK TGFB1I1 TGFB3 TGFBR2 TGFBR3 THBS2 THSD4 TIMP2 TIPE3 TLN2
TMEM100 TMEM200B TMEM204 TMEM47 TMTC1 TMTC2 TNNI3K TNS1 TNXA TNXB TPM1 TPM2 TRPC6 TSHZ1 TSHZ2 TSHZ3 TSPAN11 TSPAN18 TSPAN9 TSPYL5 TTC23 TTC28 TTN TUSC1 TXLNB
UNC45B USP53 VASN VCL VEGFD VIPR2 VIT VSTM4 WFDC1 WNT9A WTIP WWTR1 YAP1 ZBTB16 ZBTB47 ZBTB7C ZCCHC24 ZDHHC15 ZFP2 ZFP3 ZFTA ZNF112 ZNF329 ZNF362 ZNF366
ZNF423 ZNF436 ZNF454 ZNF471 ZNF486 ZNF506 ZNF532 ZNF679 ZNF704 ZNF722 ZNF735 ZNF846 ZNF853 ZNF880 ZSWIM5

Study: PMC6961210
